Structure: hamstring muscle
Species: Mus musculus
Database: Alliance of Genome Resources curated wild-type expression
Identifier: EMAPA:19145
Parent terms: is a upper leg muscle
Child terms with annotated genes: biceps femoris (5); semitendinosus (1)
Aspect: anatomical structure

Genes expressed here (1):
- Tmem14c (transmembrane protein 14C): (TS23, RNA in situ) PMID:21267068

Further genes annotated to more specific terms (5):
- Mstn (myostatin)
- Pitx2 (paired-like homeodomain transcription factor 2)
- Ryr1 (ryanodine receptor 1, skeletal muscle)
- Ryr3 (ryanodine receptor 3)
- Ttn (titin)
